# regulation of protein ubiquitination (GO:0031396)

Organism: Rattus norvegicus
Source: miEAA, GO Annotations indirect mature

microRNAs (1):
rno-miR-1-3p
